Organism: Mus musculus
Source: RegNetwork

Targets (656):
2810013P06Rik 2810408A11Rik 4930426D05Rik 4930539J05Rik 4930599N23Rik 4933412E12Rik 5031434O11Rik 6530402F18Rik 6820408C15Rik Aamp Aatk Abcb1a Abcb1b Abcd2 Abhd1 Acd Acvr2b Adamts18 Adcy1 Adk Adss AI480653 AI848285 AI854517 Aloxe3
Alx4 Ammecr1l Ankrd13b Ankrd17 Ankrd27 Ap1s2 Apba1 Apex1 Arhgap27 Arid1a Asic2 Asic4 Aspdh Atf3 Atp10a Atp1b2 Atp2a2 Atp5pd Atpaf2 Atxn7l3 B4galt1 B4galt5 Bag4 Bag6 Bahd1
Barx1 BC037704 BC048403 Bcl3 Bcr Bend3 Bfsp1 Bgn Bhlhe23 Blmh Bmpr2 Bnip2 Braf Brd1 Bsg C1ql2 C1ql3 Cacna1e Cacna2d1 Cacna2d2 Cacng4 Cant1 Carf Caskin1 Cbx6
Cbx7 Ccdc3 Ccl17 Ccnd2 Cd24a Cdc25a Cdc42bpg Cdc42ep4 Cdc73 Cdh1 Cdk2ap1 Cdk5 Cdk5r2 Cdk9 Cdkl3 Cdkn1a Cdx2 Ceacam2 Celf4 Celf6 Celsr1 Celsr2 Cenpb Chd7 Chpf
Chst1 Chst5 Cited1 Cited2 Ckm Ckmt1 Clgn Clk2 Clstn1 Cnnm1 Cnnm4 Cnot2 Cntnap1 Cobll1 Col1a2 Col27a1 Col7a1 Col8a2 Creb3 Crlf1 Crtac1 Crx Crygc Csf2 Csnk2b
Csrp2 Ctbp1 Ctsl Cyb5r1 Cyth2 Dcaf6 Dck Dennd4b Dgki Dhx9 Dio3 Disp3 Dkkl1 Dlc1 Dlg5 Dlx1as Dmgdh Dnaja3 Dnttip1 Doc2b Dock2 Dock3 Dolk Dpy19l1 Draxin
Dtwd2 Dvl1 E530011L22Rik Ebf3 Eda Edc4 Efemp2 Egr4 Eid2 Eif2b4 Eif4enif1 Elk1 Enho Eomes Ep300 Epb41l1 Epc2 Ephb2 Ephx4 Erbb2 Espn Esrp2 Evx1os Evx2 F2rl1
Fa2h Faf1 Fam117b Fam219a Fam221b Fam229a Fam53b Fam76b Fbln1 Fbxl19 Fbxl20 Fbxl7 Fbxo11 Fbxw2 Fbxw4 Fes Fgf11 Fgfr1 Fgfr3 Fjx1 Fli1 Flii Flnc Fmnl1 Fos
Fosl2 Foxo1 Foxo6 Fst Fxyd7 Fzd5 Gabbr2 Gata2 Gata6 Gcat Gdpgp1 Gfap Ggnbp2 Ggt1 Gja5 Glis2 Gls Gm10658 Gm10863 Gm14379 Gm15663 Gm20324 Gm2518 Gm2a Gm9899
Gna12 Gnao1 Gon4l Gpc3 Gpr137 Gpr137c Gpr3 Gprc5c Gpx1 Grid1 Grin1 Grin2d Grwd1 Gse1 Gsg1l Gsto1 H19 H1f0 H1f10 Hck Hcn4 Hey1 Hfe Hgf Hmx1
Hmx3 Hoxc12 Hoxd11 Hpgd Hpn Hsd17b1 Hsd17b2 Hsf4 Hspe1 Htr6 Htt Ifngr2 Igf2bp2 Igfbp5 Il13 Il3ra Il7r Inafm2 Ing2 Inhbb Ino80d Inpp5a Insm1 Irag1 Irf1
Irs1 Irx4 Itga7 Itpr1 Jade2 Jup Kansl1 Kat6b Kat7 Kcnd2 Kcnd3os Kcnk9 Kcnn2 Kcns2 Kcnt1 Kctd13 Kctd19 Kdm2a Kdm3b Kdr Khsrp Kif1c Kif3c Kifc2 Kifc3
Kit Klf16 Klhl23 Kmt2a Krt10 Ksr2 Lamb3 Lamp1 Large2 Larp4b Lhcgr Lhx1os Lhx2 Lhx3 Lifr Limd2 Limk1 Lipt2 Lpp Lsm1 Lsm12 Lzts2 Madcam1 Magi3 Man2b1
Mapk3 Mapk6 Marchf5 Marcksl1 Mark1 Mark3 Maz Mbd2 Mctp1 Mdga1 Me1 Meaf6 Med26 Meis2 Mettl6 Midn Mios Mir17 Mir17hg Mir18 Mir1949 Mir19a Mir19b-1 Mir20a Mir2861
Mir3083 Mir3960 Mir484 Mir5131 Mir6236 Mir6240 Mir6355 Mir6361 Mir6367 Mir6375 Mir92-1 Mmp11 Mmp2 Mmp9 mmu-miR-107-3p mmu-miR-107-5p mmu-miR-138-1-3p mmu-miR-138-5p mmu-miR-150-3p mmu-miR-150-5p mmu-miR-17-3p mmu-miR-17-5p mmu-miR-183-3p mmu-miR-183-5p mmu-miR-18a-3p
mmu-miR-18a-5p mmu-miR-196b-3p mmu-miR-196b-5p mmu-miR-19a-3p mmu-miR-19a-5p mmu-miR-19b-1-5p mmu-miR-19b-3p mmu-miR-208a-3p mmu-miR-208a-5p mmu-miR-20a-3p mmu-miR-20a-5p mmu-miR-3083-3p mmu-miR-3083-5p mmu-miR-683 mmu-miR-92a-1-5p mmu-miR-92a-3p mmu-miR-96-3p mmu-miR-96-5p Mnt Mogs Morf4l1 Moxd1 Mplkip Mroh8 Mrps18c
Msx1 Mt3 Mus81 Myf6 Myo1c Myo7a Myod1 Myrf Nab1 Nacc2 Nalf1 Ncan Ncapd3 Nckap1 Nde1 Nek6 Neurl1a Nfil3 Nfkb1 Niban1 Nipa2 Nlgn2 Nol4l Notch3 Nova2
Npas2 Npcd Nr2f1 Nr2f1os Nthl1 Ntng1 Ntng2 Oaz1 Olfm1 Oprd1 Optn Ovol2 P4hb Pabpc1 Pappa Parp8 Pax2 Pax8 Pbx3 Pcif1 Pde8a Pdia4 Pea15a Penk Pggt1b
Phf1 Phf13 Pianp Piezo1 Pik3ap1 Pink1 Pip4k2b Pkd1 Pkd2 Plagl2 Plat Plcl1 Plekha8 Plekhn1 Plk1 Plk3 Pomc Pou2f1 Pou2f3 Pou5f1 Ppia Ppm1j Ppp1r16b Ppp4r1l-ps Ppp4r3a
Ppp6c Prdm12 Prdx3 Prkd2 Prph Psen1 Psma7 Ptar1 Ptger2 Ptgs2 Ptma Ptprv Ptx3 Pygo1 Rab11fip3 Rai14 Rasip1 Rbms1 Rbpj Relb Repin1 Rgn Rgs7bp Rimklb Rims4
Rnf19b Rnf2 Rnpep Rpl7 Rps6ka2 Rras Rrbp1 Rundc3b Sack1d Sack1f Sat1 Scaf1 Scand1 Scd1 Scrib Scx Sdad1 Sdc1 Sdc4 Sdk2 Selenof Sema6a Septin5 Septin8 Sertad3
Setd1a Setd5 Sfmbt1 Sfrp2 Sgk3 Sgsm2 Sgtb Sharpin Sigmar1 Sim2 Sipa1 Sirpa Six5 Skil Skor1 Slc17a7 Slc26a1 Slc29a1 Slc2a8 Slc43a1 Slc44a1 Slc4a2 Slc6a4 Slc6a8 Slc7a10
Slc7a5 Slit2 Smarcd2 Smim22 Sncaip Snhg4 Snora74a Sobp Sox12 Sp5 Sparc Spock1 Sptb Srgap1 Ssbp4 St8sia2 Stat3 Stau1 Sumo2 Syce1l Syn2 Syt3 Syt7 Tab2 Taf4
Tafa5 Tagln3 Tanc2 Taok3 Tbcc Tbrg3 Tbx1 Tbx2 Tbxa2r Tcte2 Tead2 Tead3 Terf2 Tex2 Tfap2d Tfap2e Tgfb3 Tlx3 Tmem178 Tmem200b Tmem215 Tmem28 Tmem44 Tmod1 Tnfrsf11a
Tnni2 Tnpo1 Tnrc6a Tns3 Tpgs1 Tsc22d4 Tspan2 Ttc7b Tubg2 Ube2q1 Ubl3 Ubtf Ucp2 Ugcg Uhmk1 Ulk2 Unc5a Unk Usp29 Usp42 Ust Utp4 Uvrag Vaultrc5 Vegfa
Vegfb Vegfc Vstm2b Vstm2l Wdfy2 Wnt1 Wnt3a Wnt6 Wnt7a Wnt7b Ybx1 Zbtb21 Zbtb42 Zbtb46 Zcchc24 Zdhhc14 Zdhhc17 Zdhhc2 Zdhhc22 Zeb2os Zfp341 Zfp385b Zfp593 Zfp62 Zfp653
Zfp703 Zhx3 Zmynd12 Znfx1 Znrf1 Zswim6

Regulator: Tfap2a (transcription factor AP-2, alpha)
